Transcription factor: TBX22 (T-box transcription factor 22)
Species: Homo sapiens
Database: ChEA3 tissue library, brain
Content: genes co-expressed with the factor in samples of this tissue

Co-expressed genes (300):
VDAC2P4, RP11-554D14.5, RP11-142L1.3, HJV, RAB9BP1, CBY2, ZNF859P, ACTRT2, RPS26P45, RP5-1136G2.1, FAM167B, RP11-471N19.1, GAPDHP47, NDUFB4P6, SPATA31A3, CLEC4F, LIM2, ZNF519P1, DPPA2P2, RAB11AP1, CYP3A7, XXBAC-BPGBPG34I8.1, AC108938.3, AC097359.2, RPL32P35,
CELA2B, CPA1, RP11-123C21.3, NPFFR2, CTC-311G1.1, RP11-83M16.4, RP11-230C9.1, AC007041.2, KB-1396H2.2, FTLP15, FOXD3, KRT18P55, DPPA2, CPSF1P1, KRTDAP, RP11-278C7.2, ROR1, UGT3A2, EIF4EP2, CTSL3P, RP11-27I1.6, HPSE2, EBLN1, RPS23P5, CNKSR1,
EFNA5, SPATA31A5, KRT18P7, OR2H2, RP11-561N12.6, SLC25A5P4, PYY2, CD40, AP000436.4, SLC5A4, RP11-164C12.1, SBK2, HHIPL2, FDPSP7, RPSA2, AC092570.4, HMGN2P23, RP11-118D22.3, IGHVIII-13-1, B3GNT7, EHHADH, IP6K3, RP11-572H4.1, CROCCP4, IGKV3OR22-2,
IGKV2OR2-7, IGKV2OR2-7D, IGKV2OR2-1, XRCC4, ZNF114P1, CA3, CDK3, RP11-305A4.5, TMEM35B, FTLP12, RP5-1009N12.1, GALP, SERPINB1, IGHV6-1, PRY2, ZNF239, GPBP1L1, USP9YP5, RP11-320P11.1, PPP4R1L, WNT1, RP11-479O9.3, RP11-132A1.6, RP11-15K19.2, RP11-295B17.6,
RP11-462B18.3, AC018641.7, TNNI2, NCF1C, DUX4L29, UQCRHP4, RPIAP1, RP1-302G2.5, AL022344.2, ASS1P1, NR6A1, ZNF876P, LGSN, RPS16P9, DND1P1, ATP6V1G1P2, RAB25, MICOS10P4, GPR143, GS1-388B5.4, RP11-433O3.1, RP11-173E2.1, FAM90A3, ATP6V1B1, PSMA8,
TMPOP2, RP11-146B14.1, LRRC37A4P, COL6A4P2, ADAT2, PIGFP1, STK24P1, HAUS6P3, OTUD3, RP11-265D19.7, CD27, HCG22, CTB-162E12.1, FEZF1, RP4-808O4.2, ATOH7, AC009133.22, RP11-816B4.1, ARID2, TUBA3E, OR52L1, RHOD, ACTR3BP5, NR2C1, RPL7P42,
RP11-252I14.2, MTND6P33, IL36G, CYCSP25, CGB5, RP11-466J24.1, SYCP2L, NECAP1P2, ZNF442, IGLV1-50, NXT2, EML4, TEK, RP11-443F16.1, PPP1R13L, HNRNPA1, PAN3, CXADR, TMEM216, SBNO1, ZIC2, ATP5MC1P4, TMTC3, MRPS33P3, RP11-217O12.1,
USP22, HEATR9, BMP4, SNRPGP18, TSPY14P, RP11-368M16.10, COQ5, KRT18P39, VRTN, CD247, HSD17B14, RBBP4P1, KRT19P1, COX10, ARF6, RPL7P39, TAF13P2, RP11-10L12.2, SETP17, CPSF2, STS, SALL4, MTND5P33, AOX1, RPSAP10,
ARL2BPP10, OR13D3P, SDHDP6, FAM86FP, DUTP7, EIF4E, RP11-530N7.2, TM6SF1, SLC16A5, IAH1, CTD-2616J11.11, OR51J1, GMNC, E2F4P1, RP1-102G20.2, COLQ, THRAP3, ENO1, MCHR1, MYL6P1, ARID3C, ZNF663P, RP11-29H23.6, UQCRFS1P1, RP11-474G23.1,
DNASE1, FTLP5, MFAP2, BSX, FAM90A4P, HS3ST3B1, RAD52, C18orf54, IGLC1, TNNI3, TXNDC8, ZNF286A, TFAP2C, TMEM88, RP11-548K12.13, PSORS1C2, DHRS12, RP11-18B3.3, RP11-100G15.7, PDCD4, ZBTB40, KRT18P9, TRA2A, GJC1, TMEM74,
SNRPFP1, GTF2H2C_2, FAM234B, SPATA20, PRR13P3, FAM86KP, CDRT4, TOP3B, SNAP23, HMGN2P28, MTND2P2, PVRIG2P, AC092170.1, CH507-236L23.5, NRROS, AC007875.2, SHISA2, KCNJ13, DUX4L16, CCS, OR8B2, RPL3P2, GLIPR1L1, MXD1, TTC27,
UGT3A1, DMKN, DNAJC16, CSNK2A1, DUX4L45, POU6F2, NDST4, ACTR10, XRRA1, ZNF134, GOLGA8G, AC008268.2, LIN28A, TNRC6B, RP11-746P2.3, APLF, CHST9, BYSL, SEPHS1P6, BBS12, HACL1, CTA-444M12.3, FRZB, PTGIS, FIGN
